Gene list: KCNJ8
Species: Homo sapiens
Database: Harmonizome dataset Pathway Commons Protein-Protein Interactions
Description: potassium channel, inwardly rectifying subfamily J, member 8. Potassium channels are present in most mammalian cells, where they participate in a wide range of physiologic responses. The protein encoded by this gene is an integral membrane protein and inward-rectifier type potassium channel. The encoded protein, which has a greater tendency to allow potassium to flow into a cell rather than out of a cell, is controlled by G-proteins. Defects in this gene may be a cause of J-wave syndromes and sudden infant death syndrome (SIDS). [provided by RefSeq, May 2012] (NCBI Entrez Gene Database, 3764)
Link: http://www.ncbi.nlm.nih.gov/gene/3764
Set type: interacting protein
Association: protein-protein associations from low-throughput or high-throughput protein-protein interaction data
Measurement: association by data aggregation

Genes (4):
KCNJ2 ABCC9 KCNJ11 ABCC8
